Transcription factor: TCF12 (transcription factor 12)
Species: Homo sapiens
Database: ChEA3 tissue library, urinary
Content: genes co-expressed with the factor in samples of this tissue

Co-expressed genes (300):
PCDH18, TIA1, NREP, RNF144A, RFX3, TP53BP1, CDH11, CASD1, EDNRA, AGTR2, POLR2M, HEPH, RBFOX2, ROBO2, GPC3, TJP1, MEST, SULT1E1, ITGA9, ZNF354C, PCM1, SMAD4, FSTL1, ZNF532, FNDC3A,
COL21A1, ALDH1A2, TNKS, SEMA3D, PDS5B, TRIB2, CNTN5, DACH1, SPRED1, NOTCH2, ADGRL2, ST6GAL2, ZNF627, CCN4, KIDINS220, ZNF84, GPC6, FAT4, ZNF300, TENM4, TTC17, FZD1, FLRT2, PEG3, ANGPT1,
ADAMTS16, SEPTIN11, KMT5B, RECK, QKI, FMNL2, FERMT2, PCDHGB7, PTPRG, ADGRL3, ZNF521, OLFML1, ADD3, MOXD1, IL17RD, CPED1, PDGFRA, N4BP2, ZNF423, TCF21, WT1, APLNR, NKAIN2, FREM1, FBN2,
SESN3, THSD7A, PTPRO, VCAN, GPX7, MAP3K1, DNMT3A, RP11-366M4.14, RCBTB2, SP3, ZNF12, PCDHB15, VEZF1, KLF12, OPCML, MAGEL2, UBTD2, PJA2, FRAS1, FBXL7, ADAMTS15, CTDSP2, ZDHHC17, CXCL12, TRIL,
DOK6, PLAGL1, LRRC17, HMCN1, SCUBE3, KBTBD2, DACH2, PCDHGA2, OLFML3, ZBTB1, RNF38, PCMTD2, SUPT20H, MBTD1, NAALAD2, NID1, NCAM1, NOX3, UTRN, DCHS1, SF3B1, NYNRIN, PLEKHG1, RBMS1, PARVA,
KANK4, SAMTOR, PDE3A, ETV1, GUCY1A1, SEC31A, SPIN1, SMARCA1, ZNF704, PRDM11, MEIS1, ANTXR1, CMTR2, SPTLC2, ST6GALNAC3, EML4, CLIP3, MAGED2, TEX26, MYH10, ARB2A, CACHD1, SOCS6, NDN, INPP5F,
TRIM44, C1orf198, ADGRA2, FHIP2A, JMJD1C, KLHL9, EGFL6, NEO1, CDK19, CAMK2D, BNIP3L, RASSF8, RNF111, POLI, PODXL, DSEL, SETBP1, CD248, FMNL3, LAMB1, ZNF334, CNTN1, EXTL2, ZMYM2, PTPRD,
NTRK2, HNRNPLL, APPL2, ARID2, C1QTNF3, HBP1, RASSF9, PCDHB18P, PLXNA4, SMAD9, PPP1R9A, ZNF300P1, ZNF418, ARMCX1, NR2F2, PCDHB12, ZMYND11, ATP2B1, PIK3C2A, SH3BGRL, GNAQ, PIP4K2B, LRP6, UNC5C, GFRA2,
NOL4L, POSTN, BACE1, GUCY1B1, ITM2C, DACT1, MEX3C, RABGAP1, KAT6B, REST, GPCPD1, CARMIL1, CRISPLD1, USP47, STAG1, KLHL13, BMPR2, KDM5B, ZNF189, EPHA4, COL5A2, EPM2AIP1, UNC5D, COL4A5, PDGFD,
MECOM, DOC2B, SMARCAD1, WARS2P1, PALS1, PKDCC, TMCC3, CSRNP2, PRKAR1A, AFP, TMED10, GNG2, PBX1, SMARCE1, ERBB4, PTK7, ERBIN, TBX22, SECISBP2L, FZD4, SESTD1, ZNF618, FCHSD2, ZFYVE16, ZEB2,
ARMCX2, MMP16, FBXO11, RYBP, SOS1, LDB2, FRMD4A, C5orf24, PDGFRB, COL1A2, ATXN7L3B, SEPTIN7, SENP7, KLHL14, COL1A1, SOS2, NID2, BCL9, DPP6, ZBTB34, ZBTB5, KCNT2, CNTN4, FAM117B, ATF7IP,
PYGO1, RFX7, PCDHB10, EPC2, MAP4K3, ZSCAN26, GABPB1, CHD9, TSPYL5, ADGRA3, TCF4, ZNF730, KDM3B, SHISA3, CBLB, ARHGAP5, APPBP2, PIK3C3, NBAS, TRIP11, ITGA4, DENND5B, TSPYL4, TMTC2, EDN3
